Relations of Homo sapiens OR10H2 in curated interaction databases, through Pathway Commons

OR10H2 interacts with ABCB9 (BioGRID) [PMID 33961781]; ABCC10 (BioGRID) [PMID 33961781]; ABCC4 (BioGRID) [PMID 33961781]; ABCD4 (BioGRID) [PMID 33961781]; ABHD6 (BioGRID) [PMID 33961781]; ADCY6 (BioGRID) [PMID 33961781]; AGPAT3 (BioGRID) [PMID 33961781]; ANO5 (BioGRID) [PMID 33961781]; ANO6 (BioGRID) [PMID 33961781]; ATG9A (BioGRID) [PMID 33961781]; ATP11C (BioGRID) [PMID 33961781]; ATP13A3 (BioGRID) [PMID 33961781]; BTN2A2 (BioGRID) [PMID 33961781]; C1orf43 (BioGRID) [PMID 33961781]; CLCN3 (BioGRID) [PMID 33961781]; CLCN7 (BioGRID) [PMID 33961781]; CLTCL1 (BioGRID) [PMID 33961781]; CTDNEP1 (BioGRID) [PMID 33961781]; CYP51A1 (BioGRID) [PMID 33961781]; DAGLB (BioGRID) [PMID 33961781]; DHRS3 (BioGRID) [PMID 33961781]; DHRS7 (BioGRID) [PMID 33961781]; DNAJC18 (BioGRID) [PMID 33961781]; DPY19L4 (BioGRID) [PMID 33961781]; ENTREP3 (BioGRID) [PMID 33961781].
OR10H2 interacts with ERMP1 (BioGRID) [PMID 33961781]; FADS3 (BioGRID) [PMID 33961781]; FZD2 (BioGRID) [PMID 33961781]; FZD3 (BioGRID) [PMID 33961781]; KCNT2 (BioGRID) [PMID 33961781]; LCLAT1 (BioGRID) [PMID 33961781]; LRATD2 (BioGRID) [PMID 33961781]; LRP10 (BioGRID) [PMID 33961781]; LRRC8A (BioGRID) [PMID 33961781]; LRRC8C (BioGRID) [PMID 33961781]; LRRC8D (BioGRID) [PMID 33961781]; LRRC8E (BioGRID) [PMID 33961781]; NDFIP1 (BioGRID) [PMID 33961781]; NRP2 (BioGRID) [PMID 33961781]; PCNX3 (BioGRID) [PMID 33961781]; PDZD8 (BioGRID) [PMID 33961781]; PIGQ (BioGRID) [PMID 33961781]; PLEKHB1 (BioGRID) [PMID 33961781]; PTRH2 (BioGRID) [PMID 33961781]; RAB6B (BioGRID) [PMID 33961781]; RHBDD1 (BioGRID) [PMID 33961781]; SARAF (BioGRID) [PMID 33961781]; SLC12A2 (BioGRID) [PMID 33961781]; SLC12A4 (BioGRID) [PMID 33961781]; SLC12A6 (BioGRID) [PMID 33961781].
OR10H2 interacts with SLC12A7 (BioGRID) [PMID 33961781]; SLC12A9 (BioGRID) [PMID 33961781]; SLC29A1 (BioGRID) [PMID 33961781]; SLC43A1 (BioGRID) [PMID 33961781]; SLC44A1 (BioGRID) [PMID 33961781]; SLC4A2 (BioGRID) [PMID 33961781]; SMO (BioGRID) [PMID 33961781]; SMPD2 (BioGRID) [PMID 33961781]; SNX14 (BioGRID) [PMID 33961781]; ST7 (BioGRID) [PMID 33961781]; ST7L (BioGRID) [PMID 33961781]; TEX2 (BioGRID) [PMID 33961781]; TMEM179B (BioGRID) [PMID 33961781]; TMEM186 (BioGRID) [PMID 33961781]; TMEM268 (BioGRID) [PMID 33961781]; TMEM39A (BioGRID) [PMID 33961781]; TMEM63A (BioGRID) [PMID 33961781]; TMEM63B (BioGRID) [PMID 33961781]; TPCN2 (BioGRID) [PMID 33961781]; TRPM4 (BioGRID) [PMID 33961781]; XPR1 (BioGRID) [PMID 33961781].